# abnormal pulmonary alveolus epithelium morphology

Organism: Mus musculus
Source: Mouse Genome Informatics, Mammalian Phenotype annotations of single-gene genotypes

any structural anomaly of the epithelial layer of the alveoli

Genes whose perturbation gives this phenotype (8):
- Bloc1s6 (biogenesis of lysosomal organelles complex-1, subunit 6, pallidin): Bloc1s6<pa>/Bloc1s6<pa> PMID:8441253
- Cldn18 (claudin 18): Cldn18<tm1(KOMP)Vlcg>/Cldn18<tm1(KOMP)Vlcg> PMID:24787463
- Egfr (epidermal growth factor receptor): Egfr<tm1Wag>/Egfr<tm1Wag> PMID:7618085
- Hnrnpa3 (heterogeneous nuclear ribonucleoprotein A3): Hnrnpa3<em1Ionsz>/Hnrnpa3<em1Ionsz> PMID:32321712
- Pthlh (parathyroid hormone-like peptide): Pthlh<tm1Hmk>/Pthlh<tm1Hmk> PMID:15162506
- Rcn3 (reticulocalbin 3, EF-hand calcium binding domain): Rcn3<tm1Rzm>/Rcn3<tm1Rzm> PMID:26252542
- Sftpd (surfactant associated protein D): Sftpd<tm1Haw>/Sftpd<tm1Haw> PMID:15310555
- Spag17 (sperm associated antigen 17): Spag17<tm1d(KOMP)Wtsi>/Spag17<tm1d(KOMP)Wtsi> PMID:23418344

Further genes annotated to more specific terms (60):
Lipa, Cav1, Ccn2, Fstl1, Bmper, Hsd11b1, Ptges3, Atg101, Sftpb, Nos3, Bid, Tmem38b, Gli2, Lrrk2, Abca12, Lyz2, Tcf21, Gyg1, Ndst1, Tgfb3, Sftpc, Mcrip1, Npc1, Errfi1, Nabp2,
Hoxa5, S1pr3, Golga2, Hbegf, Hspa5, Epas1, Hps1, Pdpn, Atp23, Cebpa, Nfib, Nr3c1, Lamp3, Lhx4, Cited2, Nkx2-1, Wnt7b, Rab38, Cby1, Hopx, Copa, Ace2, Dhcr7, Abca3, Adgrf5,
Snx5, Cyp1a2, Igf1, Npc2, Lyst, Trip11, Wfdc2, Trps1, Emb, Mapk6

Identifier: MP:0010898
Synonyms: abnormal respiratory alveolus epithelium morphology
Parent terms: is a abnormal pulmonary alveolus morphology; is a abnormal lung epithelium morphology
Child terms with annotated genes: abnormal pulmonary alveolus epithelial cell morphology (65)
